Organism: Caenorhabditis elegans
Source: Alliance of Genome Resources curated wild-type expression

Genes expressed here (6):
- egl-18 (Putative transcription factor egl-18): (Nematoda Life Stage, in situ reporter) PMID:11532911
- elt-6 (Transcription factor elt-6): (Nematoda Life Stage, in situ reporter) PMID:11532911
- hlh-2 (Helix-loop-helix protein hlh-2): (Nematoda Life Stage, immunohistochemistry) PMID:9187144
- pes-1 (Forkhead box protein pes-1): (Nematoda Life Stage, in situ reporter) PMID:8162851
- pha-4 (Defective pharyngeal development protein 4): (Nematoda Life Stage, immunohistochemistry) PMID:9649499
- ref-1 (Regulator of fusion ref-1): (Nematoda Life Stage, in situ reporter) PMID:16376329

Structure: ABaraaap
embryonic cell
Identifier: WBbt:0005861
Parent terms: is a embryonic cell
